GO term: hydroxyacid-oxoacid transhydrogenase activity
Species: Caenorhabditis elegans
Database: Gene Ontology annotations
Description: Catalysis of the reaction: (S)-3-hydroxybutanoate + 2-oxoglutarate = acetoacetate + (R)-2-hydroxyglutarate.
Identifier: GO:0047988
Parent terms: is a oxidoreductase activity, acting on CH-OH group of donors
Aspect: molecular function
Evidence codes: IEA electronic annotation; ISS sequence or structural similarity

Genes annotated directly (1):
- hphd-1 (Hydroxyacid-oxoacid transhydrogenase, mitochondrial): enables, IEA; ISS
